Organism: Homo sapiens
Source: Human Phenotype Ontology gene annotations

Genes with this phenotype in their diseases (4):
- PRNP (prion protein (Kanno blood group)): Inherited Creutzfeldt-Jakob disease (ORPHA:282166, frequent)
- SYT1 (synaptotagmin 1): Infantile hypotonia-oculomotor anomalies-hyperkinetic movements-developmental delay syndrome (ORPHA:522077, frequent)
- FDXR (ferredoxin reductase): multiple mitochondrial dysfunctions syndrome 9B (OMIM:620887, 3/3)
- TBC1D24 (TBC1 domain family member 24): Progressive myoclonic epilepsy with dystonia (ORPHA:352596, occasional)

Phenotype: Poor visual behavior for age
Lack of visual responsiveness or decrease in visual capabilities suggesting a lack of visual responsiveness or decrease in visual capabilities in an infant or young child in which visual behavior fails to meet normal developmental milestones.
Identifier: HP:0025152
Synonyms: Abnormal visual behavior for age; Abnormal visual behaviour for age
Parent terms: is a Abnormality of vision
